Set: hermaphrodite-specific(WBbt:0005758)
Species: Caenorhabditis elegans
Database: WormEnrichr library Anatomic Associations WormBase 2018
Set type: genes associated with an anatomical structure

Genes (1068):
aak-2, aakb-1, aakg-3, aakg-4, aakg-5, abce-1, abcf-3, abtm-1, abts-1, acc-4, ace-1, ace-3, acn-1, acp-2, acr-14, acr-2, acr-8, acs-20, acs-3, act-4, acy-1, adm-4, adr-1, adt-1, adt-2,
ags-3, aipl-1, aipr-1, air-2, akt-1, akt-2, aldo-1, alg-1, alg-2, alx-1, amph-1, amx-2, anc-1, anmt-1, ant-1.1, ant-1.4, apa-2, aph-2, apl-1, apm-1, apm-3, apn-1, apx-1, aqp-8, arf-1,
arf-5, arf-6, arg-1, ari-1.1, arrd-15, asd-1, asna-1, atf-6, atf-8, atg-4.2, atx-3, B0507.1, bar-1, bath-42, baz-2, bcat-1, bec-1, bed-3, bicd-1, bir-1, bkip-1, bli-4, bli-5, blmp-1, bus-18,
bus-2, C01G6.4, C06A5.8, C06G1.1, C08E3.13, C17E4.2, C18B2.3, C29F5.1, C35E7.4, C41D11.3, C46G7.2, C46H11.6, cacn-1, cah-2, cah-3, cah-4, cah-5, cas-1, cat-1, catp-6, cbpl-1, cca-1, ccch-1, cccp-1, ccdc-55,
ccm-3, cct-2, cct-7, cdc-25.1, cdc-25.2, cdc-42, cdc-48.1, cdf-1, cdh-3, cdh-4, cdk-4, cdkr-3, ced-1, ced-3, ceh-12, ceh-13, ceh-14, ceh-18, ceh-2, ceh-20, ceh-24, ceh-39, ceh-45, ceh-48, ceh-79,
ceh-83, ceh-85, ceh-88, cgef-1, cgt-2, cgt-3, che-14, chhy-1, cho-1, chup-1, ckk-1, clec-223, clh-1, clh-2, clh-3, clh-6, clhm-1, clp-1, clp-7, cmk-1, cnb-1, cnnm-1, cnnm-3, cnp-3, cnx-1,
cogc-3, col-130, col-19, coq-8, cox-6C, cpg-1, cpl-1, cpn-3, cpz-1, crh-2, cri-2, crml-1, crp-1, csb-1, csc-1, csq-1, cst-1, cth-2, ctn-1, cul-2, cul-4, cul-5, cuti-1, cwc-15, cwn-1,
cyb-1, cyd-1, cyld-1, cyp-31A3, D2007.1, dab-1, daf-12, daf-16, daf-18, daf-19, daf-28, daf-41, daf-9, dbd-13, dct-1, ddb-1, ddl-1, ddo-3, deps-1, dgn-1, dhhc-10, dhhc-4, dhs-21, dhs-31, dhs-5,
did-2, dig-1, djr-1.2, dlc-1, dlc-3, dma-1, dmd-10, dmd-6, dmd-7, dna-2, dnj-1, dnj-11, dnj-27, dnpp-1, dock-11, dop-4, doxa-1, dpy-22, dpy-23, dpy-31, dre-1, drl-1, drp-1, drr-2, dsh-1,
duxl-1, dve-1, dyb-1, dyc-1, dyn-1, dys-1, eaf-1, eak-7, eat-16, eat-17, eat-6, ebax-1, ect-2, eel-1, efl-2, egg-4, egg-5, egg-6, egl-13, egl-15, egl-18, egl-2, egl-26, egl-36, egl-4,
egl-44, egl-47, egl-5, egli-1, ehbp-1, elc-1, ell-1, elo-6, elp-1, elpc-1, elpc-3, elt-1, emb-9, ephx-1, epi-1, epn-1, ergi-3, eri-1, etr-1, evl-20, exc-4, exc-5, exc-6, exo-3, exoc-7,
F08D12.7, F13B12.1, F26A3.7, F36A2.7, F36D3.4, F37H8.5, F41C3.2, F42A10.5, F42A8.1, F44A2.3, F44B9.2, F47B8.8, F55H12.4, fahd-1, far-2, far-3, fasn-1, fbl-1, fbxa-64, fbxl-4, fhod-1, fkh-6, fkh-7, fkh-9, flcn-1,
flh-2, fli-1, fln-1, fln-2, flp-11, fntb-1, folt-1, fos-1, fox-1, fozi-1, frh-1, frk-1, frpr-18, fshr-1, gap-2, gap-3, gas-1, gck-3, gcn-1, gei-8, gem-1, ger-1, gid-1, gid-8, glb-1,
glb-10, glb-12, glb-13, glb-14, glb-20, glb-9, gld-2, glo-4, glr-5, gly-13, gly-18, gly-3, gnrr-1, goa-1, gon-1, gon-14, gos-28, gpa-10, gpa-14, gpa-16, gpa-9, gpb-2, gras-1, grk-2, grl-25,
gsa-1, gsr-1, gst-30, haf-3, hbl-1, hda-1, hen-1, hex-2, hex-5, hgo-1, hgrs-1, hil-1, him-3, hlh-11, hlh-2, hlh-29, hlh-3, hlh-30, hmbx-1, hmg-1.1, hmg-20, hmg-5, hmgr-1, hrpc-1, hsp-16.2,
hsp-25, hsp-4, hsp-43, hst-3.1, hst-3.2, hut-1, ida-1, ifa-1, ifa-4, ifb-1, ife-2, ife-4, iff-2, igcm-3, ina-1, ing-3, ins-1, ins-10, ins-11, ins-12, ins-13, ins-15, ins-17, ins-18, ins-21,
ins-22, ins-27, ins-28, ins-3, ins-34, ins-35, ins-36, ins-4, ins-5, ins-7, ins-8, inx-10, inx-12, inx-13, inx-14, inx-3, inx-5, inx-8, inx-9, ipla-1, ipp-5, irk-1, islo-1, itr-1, itx-1,
jph-1, jud-4, jun-1, K05B2.2, K08C9.2, K09A9.6, K10C3.4, K12H6.12, kal-1, kca-1, kcc-1, kcc-2, kcnl-2, kgb-1, kin-10, kin-19, kin-29, kin-32, klf-3, lag-1, lam-3, lat-1, ldb-1, lep-2, let-2,
let-381, let-4, let-413, let-526, let-60, let-607, let-7, let-721, lev-11, lfe-2, lgc-34, lgc-55, lgg-1, lgg-2, lim-7, lim-8, lim-9, lin-10, lin-11, lin-12, lin-14, lin-17, lin-18, lin-29, lin-3,
lin-31, lin-39, lin-4, lin-41, lin-54, lin-66, lin-8, lips-7, lir-3, lis-1, lit-1, lnkn-1, lpin-1, lrk-1, lsm-6, lst-1, M60.6, mab-23, mab-5, mab-7, madd-2, madd-3, magi-1, magu-4, mai-1,
mapk-15, mau-2, mbk-2, mboa-7, mcp-1, mec-15, mec-6, mec-8, meg-3, memo-1, mes-6, mett-10, mex-1, mex-3, mfap-1, mfb-1, mif-2, mif-3, mig-14, mig-22, mig-38, mir-1022, mir-237, mir-52, mir-53,
mir-58.1, mir-67, mir-71, mir-80, mir-84, miz-1, mlc-1, mlc-2, mlc-3, mlp-1, mls-1, mnk-1, mnm-2, molo-1, mom-2, mom-5, mpk-1, mps-1, mpz-1, mrg-1, mrpl-18, msp-10, msp-113, msp-142, msp-152,
msp-19, msp-24, msp-29, msp-3, msp-31, msp-32, msp-33, msp-36, msp-37, msp-38, msp-40, msp-41, msp-42, msp-45, msp-46, msp-47, msp-48, msp-49, msp-50, msp-51, msp-52, msp-53, msp-54, msp-55, msp-56,
msp-57, msp-58, msp-59, msp-60, msp-61, msp-62, msp-63, msp-64, msp-65, msp-70, msp-71, msp-72, msp-74, msp-76, msp-77, msp-78, msp-79, msp-81, mtm-1, mtm-9, mua-3, myo-3, myrf-1, nab-1, nape-1,
nape-2, nas-19, nas-23, nas-27, nas-32, nas-36, nas-37, nas-39, nas-7, nas-9, nca-2, nck-1, ncr-1, ncr-2, ncs-4, ncx-2, ndx-1, nekl-3, nemp-1, nex-1, nfi-1, nfya-1, nfya-2, nfyb-1, nfyc-1,
ngat-1, nhr-132, nhr-178, nhr-18, nhr-206, nhr-207, nhr-208, nhr-213, nhr-22, nhr-23, nhr-40, nhr-41, nhr-46, nhr-47, nhr-48, nhr-57, nhr-58, nhr-6, nhr-60, nhr-62, nhr-67, nhr-71, nhr-76, nhr-85, nhr-91,
nhx-8, nid-1, nkb-1, nkcc-1, nlp-13, nlp-15, nlp-18, nlp-19, nlp-20, nlp-24, nlp-27, nlp-3, nlp-5, nlp-7, nlp-9, nmr-1, nmy-2, nog-1, nono-1, npr-16, nra-2, nra-4, nsf-1, nstp-4, ntc-1,
nucb-1, nud-2, num-1, numr-1, numr-2, nurf-1, octr-1, oga-1, oma-1, oma-2, orai-1, osm-11, ost-1, pacs-1, pad-2, pag-3, pak-1, pal-1, pan-1, paqr-1, paqr-3, par-1, par-3, pas-5, pat-10,
pat-12, pat-2, pat-3, pat-4, pat-6, pcm-1, pcs-1, pdhk-2, peb-1, pen-2, pept-2, pes-8, pfd-1, pfd-3, pfd-5, pfd-6, pfn-1, pfn-2, pha-4, phy-2, phy-3, pink-1, pitr-1, pix-1, pkc-3,
pkn-1, plc-1, plc-3, plk-1, plp-1, plr-1, pmk-2, pmpl-1, pmr-1, pnc-1, png-1, pop-1, pos-1, ppfr-1, ppk-1, ppk-3, pptr-1, pqn-21, pqn-57, prdx-2, prkl-1, prmt-1, pst-2, ptc-3, ptl-1,
ptp-2, ptps-1, puf-5, puf-8, puf-9, pxn-1, pxn-2, R01E6.5, R02E4.1, R04F11.5, R07E5.7, R07G3.8, R12C12.6, R12E2.11, rab-10, rab-35, rab-6.1, rab-6.2, rab-7, rabi-1, rad-23, rbc-1, rbpl-1, rbx-1, rcan-1,
rcq-5, reps-1, rer-1, ret-1, rev-1, rfp-1, rga-2, rgs-2, rha-1, rhgf-1, rhr-2, rhy-1, rict-1, rig-4, rig-6, rin-1, riok-1, rme-2, rme-6, rme-8, rncs-1, rnf-121, rnp-8, rnp-9, rpn-10,
rsbp-1, rsf-1, rsu-1, rtfo-1, rund-1, sacm-1L, sam-10, sca-1, scav-3, scm-1, scpl-1, sdc-3, sdn-1, sdz-12, seb-2, sec-10, sel-10, sel-2, sem-2, sem-4, ser-1, ser-3, ser-4, ser-5, ser-7,
set-1, set-17, set-18, seu-1, sex-1, sft-4, sgca-1, sgcb-1, shc-1, shl-1, shn-1, sid-5, skat-1, skp-1, skr-1, skr-5, slc-5A12, slo-1, slo-2, sma-9, smf-1, smf-3, smim-14, smn-1, smo-1,
smp-1, sms-1, snap-29, snf-11, snf-12, snf-6, snr-5, snt-1, sod-3, spas-1, spn-4, spv-1, sqv-1, sqv-4, sqv-5, sqv-7, sra-11, sra-13, srap-1, src-2, srf-3, srgp-1, sri-19, srp-6, ssp-19,
sta-2, sth-1, stha-3, sti-1, stim-1, stn-1, stn-2, sulp-7, sup-10, sup-17, sup-18, sup-21, sup-24, sup-26, sup-28, sup-29, sup-33, sup-34, sup-37, sup-5, sup-7, sup-9, sur-7, swt-3, sydn-1,
syg-1, syg-2, sygl-1, T01C3.3, T01H3.3, T03G6.3, T04A6.1, T07F8.4, T10B11.6, T12D8.9, T14B1.1, T15B7.15, T22C1.6, T28B8.1, tag-123, tag-348, tag-52, tag-77, tat-2, tat-3, tat-4, tax-6, tba-6, tba-9, tbb-2,
tbb-4, teg-1, ten-1, tiam-1, tmem-184, tmie-1, tni-1, tni-3, tns-1, toca-2, toh-1, top-1, tra-3, trd-1, tre-4, trp-1, trpa-1, trx-2, trxr-1, trxr-2, tsp-15, tsp-17, tsp-21, tth-1, ttm-1,
ttr-51, twf-2, txdc-9, tyr-2, tyra-3, ubc-16, ubc-25, ubc-6, ubq-2, ubxn-3, uev-1, ufm-1, ugt-29, uig-1, unc-1, unc-103, unc-112, unc-115, unc-120, unc-129, unc-15, unc-17, unc-22, unc-23, unc-27,
unc-3, unc-31, unc-32, unc-36, unc-4, unc-40, unc-43, unc-44, unc-45, unc-50, unc-53, unc-54, unc-57, unc-60, unc-62, unc-63, unc-64, unc-68, unc-7, unc-71, unc-73, unc-78, unc-80, unc-84, unc-87,
unc-89, unc-9, unc-93, unc-94, unc-95, unc-97, unc-98, upp-1, usp-46, utx-1, vab-1, vab-23, vab-7, vang-1, vav-1, vbh-1, vha-1, vha-19, vha-2, vha-4, vha-5, vha-7, vig-1, vit-2, vps-13A,
vps-18, vps-2, vps-22, vps-25, vps-32.1, vps-33.1, vps-33.2, vps-36, vps-52, vrk-1, W05F2.4, W06H8.6, W09C5.1, wdr-5.1, wee-1.3, wnk-1, wts-1, wwp-1, xrn-1, Y56A3A.7, yap-1, yop-1, zfh-2, zfp-1, zfp-2,
zig-12, zig-3, zig-6, zig-7, zip-4, zipt-7.1, ZK632.12, ZK795.3, ZK813.3, ZK829.7, ZK899.2, zmp-2, ztf-16, ztf-2, ztf-3, ztf-6, zyg-12, zyx-1
